# ureidoglycolate hydrolase activity

Organism: Candidozyma auris
Source: Gene Ontology annotations
Aspect: molecular function
Evidence codes: IEA electronic annotation

Catalysis of the reaction: (S)-ureidoglycolate + H2O + 2 H+ = CO2 + glyoxylate + 2 NH4.

Genes annotated directly (2):
- B9J08_000298: enables, IEA
- CJI97_000299: enables, IEA

Identifier: GO:0004848
Synonyms: ureidoglycolate amidohydrolase activity
Parent terms: is a hydrolase activity, acting on carbon-nitrogen (but not peptide) bonds, in linear amides
